microRNA set: LNPK
Species: Homo sapiens
Database: miEAA, miRTarBase mature

microRNAs (98):
hsa-miR-1909-3p, hsa-miR-4676-3p, hsa-miR-655-5p, hsa-let-7b-3p, hsa-miR-34c-5p, hsa-miR-20b-3p, hsa-miR-4701-5p, hsa-miR-4698, hsa-miR-6865-5p, hsa-miR-6722-3p, hsa-miR-5693, hsa-miR-6799-5p, hsa-miR-202-5p, hsa-miR-3689d, hsa-miR-6506-5p, hsa-miR-548ae-3p, hsa-miR-155-5p, hsa-miR-1260b, hsa-miR-892c-3p, hsa-miR-5089-5p, hsa-miR-548ar-3p, hsa-miR-7974, hsa-miR-449b-5p, hsa-miR-6870-5p, hsa-miR-3140-3p,
hsa-miR-4716-3p, hsa-miR-374a-5p, hsa-miR-644a, hsa-miR-6815-5p, hsa-miR-548ah-3p, hsa-miR-548a-3p, hsa-miR-4438, hsa-miR-6875-3p, hsa-miR-369-3p, hsa-miR-6798-5p, hsa-miR-340-5p, hsa-miR-4763-3p, hsa-miR-7151-3p, hsa-miR-6773-3p, hsa-miR-8063, hsa-miR-5698, hsa-miR-1913, hsa-miR-22-5p, hsa-miR-548az-3p, hsa-miR-4694-3p, hsa-miR-5584-3p, hsa-miR-4795-3p, hsa-miR-374b-5p, hsa-miR-5589-5p, hsa-miR-150-5p,
hsa-miR-208b-5p, hsa-miR-4707-3p, hsa-miR-548f-3p, hsa-miR-4687-3p, hsa-miR-5692c, hsa-miR-4723-5p, hsa-miR-21-5p, hsa-miR-6851-5p, hsa-miR-548aj-3p, hsa-miR-3163, hsa-miR-452-5p, hsa-miR-1276, hsa-miR-4736, hsa-miR-619-5p, hsa-miR-548x-3p, hsa-miR-93-5p, hsa-miR-6807-5p, hsa-miR-5692b, hsa-miR-3688-5p, hsa-miR-1207-5p, hsa-miR-548am-3p, hsa-miR-548g-3p, hsa-miR-6847-3p, hsa-miR-6504-3p, hsa-miR-548j-3p,
hsa-miR-377-5p, hsa-miR-891a-3p, hsa-miR-6794-5p, hsa-miR-6778-3p, hsa-miR-548au-3p, hsa-miR-100-3p, hsa-miR-324-3p, hsa-miR-208a-5p, hsa-miR-337-3p, hsa-miR-34a-5p, hsa-miR-6086, hsa-miR-18a-3p, hsa-miR-7150, hsa-miR-148a-5p, hsa-miR-6134, hsa-miR-4528, hsa-miR-1228-3p, hsa-miR-449a, hsa-miR-6765-3p, hsa-miR-7111-5p, hsa-miR-4731-5p, hsa-miR-548aq-3p, hsa-miR-548e-3p
